Set: 15656974-Table1
Species: Homo sapiens
Database: Harmonizome dataset GeneSigDB Published Gene Signatures
Study: PMID:15656974
Link: http://genesigdb.org/genesigdb/signaturedetail.jsp?signatureId=15656974-Table1
Set type: PubMedID
Association: gene-PubMedID associations by PubMedID of publication reporting gene signature
Measurement: association by data aggregation

Genes (34):
MAP2K5, MAP3K5, BMP2, CCNE1, CDKN1A, F3, MATCAP2, INHBB, LPCAT4, LHX2, SYNGR3, PEG10, CHRNA7, FOXO1, GCH1, MYB, BCL2L11, ABAT, TCF7, FOXF2, ATP2B4, RRM2, CYP26A1, NPTX2, DLX2,
CCNE2, MYC, CDKN2C, EFNB2, OPHN1, HPGD, IRX5, FOXA1, FGFR3
